Kinase: MAP3K7 (mitogen-activated protein kinase kinase kinase 7)
Organism: Homo sapiens
Source: KEA3, Cheng.PPI library
Content: binding partners compiled by Cheng and colleagues

Interacting proteins (103):
- XIAP (X-linked inhibitor of apoptosis)
- TRAF3IP2 (TRAF3 interacting protein 2)
- SMAD7 (SMAD family member 7)
- MAVS (mitochondrial antiviral signaling protein)
- CARD11 (caspase recruitment domain family member 11)
- DDX5 (DEAD-box helicase 5)
- RBCK1 (RANBP2-type and C3HC4-type zinc finger containing 1)
- USP4 (ubiquitin specific peptidase 4)
- MAP3K5 (mitogen-activated protein kinase kinase kinase 5)
- NDUFS6 (NADH:ubiquinone oxidoreductase subunit S6)
- EIF2AK2 (eukaryotic translation initiation factor 2 alpha kinase 2)
- HSP90AB1 (heat shock protein 90 alpha family class B member 1)
- MIB2 (MIB E3 ubiquitin protein ligase 2)
- NUDT21 (nudix hydrolase 21)
- HGS (hepatocyte growth factor-regulated tyrosine kinase substrate)
- IKBKG (inhibitor of nuclear factor kappa B kinase regulatory subunit gamma)
- DAAM1 (dishevelled associated activator of morphogenesis 1)
- CDC37 (cell division cycle 37, HSP90 cochaperone)
- HSPA9 (heat shock protein family A (Hsp70) member 9)
- DARS1 (aspartyl-tRNA synthetase 1)
- RUVBL2 (RuvB like AAA ATPase 2)
- ACTG1 (actin gamma 1)
- TNFRSF11A (TNF receptor superfamily member 11a)
- CHUK (component of inhibitor of nuclear factor kappa B kinase complex)
- SOCS3 (suppressor of cytokine signaling 3)
- TUBB (tubulin beta class I)
- DNAJA1 (DnaJ heat shock protein family (Hsp40) member A1)
- RUVBL1 (RuvB like AAA ATPase 1)
- TUBA3C (tubulin alpha 3c)
- RELA (RELA proto-oncogene, NF-kB subunit)
- CNTN2 (contactin 2)
- MAPK14 (mitogen-activated protein kinase 14)
- MAP2K7 (mitogen-activated protein kinase kinase 7)
- PPP5C (protein phosphatase 5 catalytic subunit)
- PELI3 (pellino E3 ubiquitin protein ligase family member 3)
- PEBP1 (phosphatidylethanolamine binding protein 1)
- ZNF593 (zinc finger protein 593)
- TRAF6 (TNF receptor associated factor 6)
- COPS5 (COP9 signalosome subunit 5)
- MAPK8IP1 (mitogen-activated protein kinase 8 interacting protein 1)
- TAB3 (TGF-beta activated kinase 1 (MAP3K7) binding protein 3)
- RPS3 (ribosomal protein S3)
- MAP3K3 (mitogen-activated protein kinase kinase kinase 3)
- RIPK2 (receptor interacting serine/threonine kinase 2)
- HSP90AA1 (heat shock protein 90 alpha family class A member 1)
- TAB1 (TGF-beta activated kinase 1 (MAP3K7) binding protein 1)
- MAP2K4 (mitogen-activated protein kinase kinase 4)
- IL17RD (interleukin 17 receptor D)
- GPR25 (G protein-coupled receptor 25)
- HIPK2 (homeodomain interacting protein kinase 2)
- RPLP0P6 (ribosomal protein lateral stalk subunit P0 pseudogene 6)
- TUBB2B (tubulin beta 2B class IIb)
- MAPK6 (mitogen-activated protein kinase 6)
- MAP3K14 (mitogen-activated protein kinase kinase kinase 14)
- NAIP (NLR family apoptosis inhibitory protein)
- ELP1 (elongator acetyltransferase complex subunit 1)
- TUBB4A (tubulin beta 4A class IVa)
- ENO1 (enolase 1)
- HSPA1L (heat shock protein family A (Hsp70) member 1 like)
- ARRB2 (arrestin beta 2)
- TNFRSF1A (TNF receptor superfamily member 1A)
- AKTIP (AKT interacting protein)
- VRK2 (VRK serine/threonine kinase 2)
- ATM (ATM serine/threonine kinase)
- BCL10 (BCL10 immune signaling adaptor)
- PPP6C (protein phosphatase 6 catalytic subunit)
- BBS10 (Bardet-Biedl syndrome 10)
- IARS1 (isoleucyl-tRNA synthetase 1)
- TRAF2 (TNF receptor associated factor 2)
- STAT3 (signal transducer and activator of transcription 3)
- CAD (carbamoyl-phosphate synthetase 2, aspartate transcarbamylase, and dihydroorotase)
- ERC1 (ELKS/RAB6-interacting/CAST family member 1)
- HSPA5 (heat shock protein family A (Hsp70) member 5)
- MAP4K4 (mitogen-activated protein kinase kinase kinase kinase 4)
- TLR3 (toll like receptor 3)
- IRAK1 (interleukin 1 receptor associated kinase 1)
- SLC9A1 (solute carrier family 9 member A1)
- RIPK1 (receptor interacting serine/threonine kinase 1)
- SMAD3 (SMAD family member 3)
- RNF19A (ring finger protein 19A, RBR E3 ubiquitin protein ligase)
- PPM1B (protein phosphatase, Mg2+/Mn2+ dependent 1B)
- MAPK8 (mitogen-activated protein kinase 8)
- H4C1 (H4 clustered histone 1)
- CALM1 (calmodulin 1)
- ZNF746 (zinc finger protein 746)
- SIVA1 (SIVA1 apoptosis inducing factor)
- FLNA (filamin A)
- TNF (tumor necrosis factor)
- FOS (Fos proto-oncogene, AP-1 transcription factor subunit)
- CLTC (clathrin heavy chain)
- PPM1L (protein phosphatase, Mg2+/Mn2+ dependent 1L)
- TAB2 (TGF-beta activated kinase 1 (MAP3K7) binding protein 2)
- TGFBR1 (transforming growth factor beta receptor 1)
- IKBKB (inhibitor of nuclear factor kappa B kinase subunit beta)
- FKBP5 (FKBP prolyl isomerase 5)
- RBX1 (ring-box 1)
- MAP4K1 (mitogen-activated protein kinase kinase kinase kinase 1)
- MALT1 (MALT1 paracaspase)
- NRIP1 (nuclear receptor interacting protein 1)
- EPRS1 (glutamyl-prolyl-tRNA synthetase 1)
- TRIM8 (tripartite motif containing 8)
- HSPA8 (heat shock protein family A (Hsp70) member 8)
- SMAD6 (SMAD family member 6)
